scar complex
Homo sapiens, Harmonizome dataset COMPARTMENTS Text-mining Protein Localization Evidence Scores

A heterotetrameric complex that includes orthologues of human PIR121, Nap125 and HSPC300 and regulates actin polymerization and/or depolymerization through small GTPase mediated signal transduction. (Gene Ontology, GO_0031209)

Set type: cellular component
Association: protein-cellular component associations from automated text-mining of biomedical literature
Measurement: association by text-mining

Genes (43):
NCKAP1 CYFIP1 CYFIP2 ABI2 WAS NCKAP1L WASH7P WASH6P WASHC1 RAPH1 DUSP11 PCDH17 RAC3 RAC1 NCK1 AKT1 DOCK3 ABI3 ABI1 DOCK1 SNN WASF3 ARPC2 NCK2 DMTN
PTPN1 VASP TMOD1 CRKL CNTN5 MET RFX1 LCP2 CDC42 NEXN CXCL9 PTS F9 ARHGAP1 ARHGDIA ARF1 VAV1 PGK1
